Organism: Bos taurus
Source: Gene Ontology annotations
Aspect: cellular component
Evidence codes: IBA biological aspect of ancestor

Genes annotated directly (1):
- PSMD2 (proteasome 26S subunit ubiquitin receptor, non-ATPase 2): is active in, IBA

GO term: proteasome storage granule
An aggregation of proteasome core protease (CP) and regulatory particle (RP) complexes that localizes in the cytoplasm as dot-like structures when cells are in a quiescent state.
Identifier: GO:0034515
Parent terms: is a intracellular membraneless organelle; part of cytoplasm
